TCF7L1 (transcription factor 7 like 1)
Homo sapiens, ChEA3 tissue library, urinary

Content: genes co-expressed with the factor in samples of this tissue

Co-expressed genes (300):
YPEL1, COL9A1, PLEKHG4B, ZDHHC8BP, KCNAB3, COL26A1, PLEKHG2, TGIF2, HOXD10, KMT5C, SSBP3, GPR173, UPF3A, SELENOV, DLG4, KDM2B, RABL2B, BRICD5, ZGLP1, FBN3, IL11RA, ABCD4, KCNN1, C20orf96, MYO15A,
TEAD2, B4GALNT4, LUC7L, TSPYL3, FBLN7, ARMC9, ZNF423, REC8, PABPN1, CCDC40, MAGED4B, HOXD9, CD22, RTL5, MEX3A, RCOR2, PDCD7, NR2F1, PAX2, CYP27C1, SYNGAP1, PIANP, ENDOV, SEMA4C, PKDCC,
AC009336.19, CNTFR, ZSCAN1, DMWD, CA14, TRIM45, HOXD4, AGER, NARF, PLPPR3, HOXC6, TYRO3, MYOZ3, INTS11, PIF1, NTN5, CSAD, CTD-2521M24.13, PLA2G4B, FOXC2, PRRT2, ARHGAP33, JPH4, HOXC4, ZSCAN2,
SALL4, HOXC5, UNCX, MFAP2, PTMS, FUS, LUC7L3, NASP, GDNF, SIDT2, ZNF738, TTC24, ASGR1, MDK, LY6G5B, CFAP251, FAM229A, HOXB5, AUTS2, DENND2A, EVL, AZU1, ATAT1, ZMAT4, HOXA3,
SMO, ST8SIA2, ZRSR2, EGFL8, HOXA5, BRSK1, RBM23, ADGRL1, GTF2IRD2, IP6K2, IKZF4, CHRNA7, ING5, PTOV1, MAP3K12, SIX5, TLCD3B, PRSS50, CYTH2, ZFR2, METTL16, FGF17, RP11-361M10.3, LRRC4B, DPP10,
BGLAP, SMARCD3, PRAM1, GRM6, TFDP2, CNTNAP2, PDE6B, ST3GAL2, GGA1, HOXD11, SEMA6C, EFS, S1PR2, DTX3, ADAMTS10, DPP6, NOVA1, PHACTR4, JUND, LYRM4, PLCXD1, TSPOAP1, DMPK, GNB3, COL13A1,
RP11-1212A22.4, DNAJC5G, SAFB2, SCX, LMX1B, CBFA2T2, GABBR1, CEACAM19, CASP9, ZNF251, CERS5, DDX39B, NFATC4, AC092933.4, RILPL1, SAMD11, IL17RD, TJAP1, ROR2, CRTC1, ETV4, ABI2, CDK10, ADGRG2, HOXA2,
USP42, DPF2, GLI1, EYA1, MSANTD1, NANOG, CDH20, SPSB4, GIGYF1, HOXC10, ITGA2B, RP11-644F5.10, NNAT, AKAP8L, SOBP, MMP23B, GLT1D1, MATCAP1, KRT8P15, CACNA2D2, DDX51, C1QTNF4, SRSF4, RABL2A, RP11-145A3.4,
UBALD1, TEKT3, CRIPTO3, WT1, NLGN2, SLC22A17, MLXIP, RRP7BP, SAMD4B, RTF1, ECEL1, ATXN7L2, PCBP4, SAFB, POMT2, SLIT1, AC006509.7, CNN2, VASH2, CTD-2583A14.11, BOC, DRC8, ZNF444, ANKDD1A, DZANK1,
ZNF517, PSPN, INPP5F, CDH24, GMEB1, TTC28, SHC2, PDZD7, MEIS1, RP13-395E19.4, CPAMD8, COL9A2, NPIPA1, FAM131A, ZBTB46, EFNB3, NCBP3, FAM161A, SIX2, TRPV1, IGDCC3, NSRP1, NRDE2, MEIS2, FAM133B,
ZNF385C, PI4KAP2, NR2F2, KIF19, ZNF789, WASF3, SLC29A4, TSC2, CNKSR3, GATD1, ZBTB8A, ZNF362, MED28, ANO8, TMEM169, SCAMP4, KCNH2, MGRN1, DENND6B, CPXM1, TMEM221, LYPD1, IQCN, ZNF496, MIB2,
IL3RA, CALN1, HIF3A, GRIK5, ZNF397, RP4-800G7.2, TBC1D17, SH2B1, DENND5B, EHMT2, NAA40, PHF21B, CRIPTOP7, ANKRD54, KCNMB4, NAB2, SHD, NPAS4, SPMIP5, HEPH, UNGP1, NLGN3, LY6G5C, CLIP3, VANGL2
